Organism: Saccharomyces cerevisiae S288C
Source: Saccharomyces Genome Database phenotype annotations

Genes whose perturbation gives this phenotype (13):
- BUD8 (Bud8p): overexpression, classical genetics, see Table S7 for more details PMID:16455487
- GWT1 (glucosaminyl-phosphotidylinositol O-acyltransferase): null, classical genetics, enlarged cells; 2 to 5-fold larger in diameter PMID:12753194
- GDS1 (Gds1p): overexpression, classical genetics, see Table S7 for more details PMID:16455487
- GIS1 (histone demethylase GIS1): overexpression, classical genetics, see Table S7 for more details PMID:16455487
- CDC28 (cyclin-dependent serine/threonine-protein kinase CDC28): reduction of function, classical genetics, large, elongated cells PMID:9891070
- BEM4 (Bem4p): null, homozygous diploid, some cells are abnormally large and round; elongated or crooked buds observed PMID:8754840
- CDC53 (cullin CDC53): overexpression, classical genetics, see Table S7 for more details PMID:16455487
- MCD1 (kleisin alpha): overexpression, classical genetics, see Table S7 for more details PMID:16455487
- SPT23 (Spt23p): overexpression, classical genetics, see Table S7 for more details PMID:16455487
- CTK1 (cyclin-dependent serine/threonine protein kinase CTK1): null, classical genetics, heterogeneous cell size; from wild type to 2 times wild type size PMID:1820212
- BIG1 (Big1p): null, classical genetics, cells are very large, often unbudded and multinucleate PMID:9545237
- RET1 (DNA-directed RNA polymerase III core subunit RET1): overexpression, classical genetics, see Table S7 for more details PMID:16455487
- SLM2 (phosphatidylinositol 4,5-bisphosphate-binding protein): overexpression, classical genetics, see Table S7 for more details PMID:16455487

Phenotype: cell size: abnormal
The size of the cell.
